Organism: Macaca mulatta
Source: Gene Ontology annotations
Aspect: biological process
Evidence codes: IEA electronic annotation

Genes annotated directly (1):
- HCRTR2 (hypocretin receptor 2): involved in, IEA

Further genes annotated to more specific terms (1):
NLGN1

GO term: regulation of circadian sleep/wake cycle, wakefulness
Any process that modulates the rate, frequency, or extent of the wakeful phase of the circadian sleep/wake cycle. The wakeful phase is the part of the circadian sleep/wake cycle where the organism is not asleep.
Identifier: GO:0010840
Parent terms: is a regulation of circadian sleep/wake cycle
Regulates: regulates circadian sleep/wake cycle, wakefulness
Child terms with annotated genes: positive regulation of circadian sleep/wake cycle, wakefulness (1)
